Curated Gene Ontology annotations of one organism
Evidence codes: IPI physical interaction

protein binding (molecular function, GO:0005515)
- NS1 (Non-structural protein 1): enables, IPI with UniProtKB:O95639 PMID:28169297

Organism: Influenza A virus (A/Aichi/2/1968(H3N2))
